# mitotic G2 cell size control checkpoint signaling

Organism: Candida parapsilosis CDC317
Source: Gene Ontology annotations
Aspect: biological process
Evidence codes: IEA electronic annotation

A signal transduction process that contributes to a cell size control checkpoint prior to the G2/M transition of mitosis.

Genes annotated directly (1):
- GIN4 (protein kinase): acts upstream of or within, IEA

Identifier: GO:0031569
Synonyms: G2 cell size control checkpoint; G2/M transition size control checkpoint; mitotic cell cycle G2/M transition size control checkpoint
Parent terms: is a negative regulation of G2/M transition of mitotic cell cycle; is a mitotic cell size control checkpoint signaling
